# myopathy caused by variation in FKRP

Organism: Homo sapiens
Source: GenCC gene-disease validity submissions

Genes (1):
- FKRP (fukutin related protein): definitive (autosomal recessive, ClinGen) PMID:11592034 PMID:11741828; definitive (autosomal recessive, Natera)

Identifier: MONDO:0700066
